Organism: Saccharomyces cerevisiae S288C
Source: Saccharomyces Genome Database phenotype annotations

Genes whose perturbation gives this phenotype (2):
- SPC105 (kinetochore-microtubule binding complex subunit SPC105): conditional, classical genetics, low ade YEPD | permissive temperature (30°C) PMID:14565975
- UFD2 (ubiquitin-ubiquitin ligase UFD2): null, classical genetics, 2.6-fold decreased frequency of sectoring; indicative of enhanced chromosomal stability PMID:22045814

Phenotype: colony sectoring: decreased
Formation of wedge-shaped sectors, with a different color or appearance, in colonies of cells growing on a solid substrate.
